Organism: Rattus norvegicus
Source: Rat Genome Database disease ontology annotations
Evidence codes: ISO sequence orthology

Genes annotated directly (1):
- Iba57 (iron-sulfur cluster assembly factor IBA57): ISO from OMIM; ISO from ClinVar PMID:16199547

Disease: hereditary spastic paraplegia 74
A hereditary spastic paraplegia that has material basis in mutation in the IBA57 gene on chromosome 1q42.
Identifier: DOID:0110819
Synonyms: autosomal recessive spastic paraplegia 74; SPG74
Parent terms: is a autosomal recessive disease; is a hereditary spastic paraplegia
